Gene list: Mucosal Invariant T Cell (Mait) (id:428)
Species: Homo sapiens
Database: Enrichr library HuBMAP ASCT plus B augmented w RNAseq Coexpression
Set type: marker genes of a cell type
Resource: https://hubmapconsortium.github.io/ccf-asct-reporter/

Genes (100):
CD52, TRAV8-2, TRGV2, KLRK1, GZMK, ZNF831, TRBV7-2, GIMAP1, CD28, CD247, SELL, CD244, CST7, GIMAP7, TRAV8-3, LTB, ITK, TBX21, GPR171, CD3D, NKG7, KLRF1, THEMIS, BIN2, GRAP2,
GZMH, FCRL6, FASLG, TAGAP, ICOS, CD8B, DOK2, TRAV17, SLA2, NCR3, SIRPG, GPR174, TRBV2, PRF1, TRAV13-2, NLRC3, TRAV21, TRBV27, TRAV12-3, JAML, GZMA, TIGIT, IL18RAP, GNLY, SH2D1A,
LY9, TRGC2, CD96, CD5, TRAV13-1, S1PR4, TRAV19, CD2, SCML4, GZMM, UBASH3A, TRAV8-6, TRBV5-4, TRBV6-5, SLAMF6, TRAV4, TRAC, CD3G, TRGV10, SAMD3, TRBV29-1, TRAV12-2, TRAT1, XCL2, LCK,
TRBC1, TNFSF8, TRAV14DV4, C16orf54, TRBV19, CD48, PTPRC, TRBV5-1, TRDC, GZMB, TRAV9-2, SNX20, IL2RG, CD3E, TRBV7-9, CD40LG, PYHIN1, TRAV12-1, CTSW, P2RY10, CD6, ZAP70, TRAF3IP3, KLRG1, KLRB1
